# biotin binding

Organism: Mus musculus
Source: Gene Ontology annotations
Aspect: molecular function
Evidence codes: IEA electronic annotation; ISO sequence orthology; ISS sequence or structural similarity

Binding to biotin (cis-tetrahydro-2-oxothieno(3,4-d)imidazoline-4-valeric acid), the (+) enantiomer of which is very widely distributed in cells and serves as a carrier in a number of enzymatic beta-carboxylation reactions.

Genes annotated directly (4):
- Acaca (acetyl-Coenzyme A carboxylase alpha): enables, ISO
- Pcx (pyruvate carboxylase): enables, ISO
- Acacb (acetyl-Coenzyme A carboxylase beta): enables, ISO; IEA
- Hlcs (holocarboxylase synthetase (biotin- [propriony-Coenzyme A-carboxylase (ATP-hydrolysing)] ligase)): enables, ISS; ISO

Identifier: GO:0009374
Synonyms: vitamin B7 binding; vitamin H binding
Parent terms: is a vitamin binding; is a monocarboxylic acid binding; is a heterocyclic compound binding; is a sulfur compound binding
